# PTPRN2

Organism: Homo sapiens
Source: miEAA, miRTarBase mature

microRNAs (20):
hsa-miR-1228-3p, hsa-miR-1236-3p, hsa-miR-335-5p, hsa-miR-342-3p, hsa-miR-371a-5p, hsa-miR-371b-5p, hsa-miR-372-5p, hsa-miR-373-5p, hsa-miR-4311, hsa-miR-4753-3p, hsa-miR-4768-5p, hsa-miR-539-5p, hsa-miR-5680, hsa-miR-616-5p, hsa-miR-6515-3p, hsa-miR-6715b-3p, hsa-miR-676-5p, hsa-miR-6809-3p, hsa-miR-6833-3p, hsa-miR-7110-3p
